MIS12/MIND type complex
Arabidopsis thaliana, Gene Ontology annotations

A multiprotein kinetochore subcomplex that binds to centromeric chromatin and forms part of the outer kinetochore. It helps to recruit outer kinetochore subunits that will bind to microtubules. In humans, it consists of MIS12, DSN1, NSL1 and PMF1.

Identifier: GO:0000444
Synonyms: MIND complex
Parent terms: is a outer kinetochore
Aspect: cellular component
Evidence codes: IBA biological aspect of ancestor; IEA electronic annotation; ISS sequence or structural similarity

Genes annotated directly (2):
- MIS12 (minichromosome instability 12 (mis12)-like protein): part of, ISS; IBA
- EMB3006 (embryo defective 3006): part of, IEA
